# Dental Diseases

Organism: Homo sapiens
Source: DisGeNET, all sources
Class: Disease or Syndrome

Score 0.3 or more (2):
FGF3, FADD

Score below 0.1, mostly text-mined (14):
ALPL RUNX2 CRP LEP NHS PPIG ADIPOQ ENAM PART1 NOC2L CNNM4 ACAD8 IL22 IL21

UMLS: C1704330
